Organism: Homo sapiens
Source: Harmonizome dataset HMDB Metabolites of Enzymes
Set type: metabolite
Association: protein-metabolite associations by manual literature curation
Measurement: association by literature curation

Genes (34):
APOA1, APOA4, APOA5, APOB, APOC3, APOE, CD36, CEL, CES1, CETP, CPT1A, CPT1B, CPT2, DGAT1, DGAT2, LIPA, LIPC, LIPE, LIPF, LIPG, LPL, MGLL, MOGAT1, MOGAT2, MOGAT3,
MTTP, P4HB, PLB1, PNLIP, PNLIPRP1, PNLIPRP2, PNPLA3, PNPLA4, SLC27A1

Gene set: TG(24:0/20:5(5Z,8Z,11Z,14Z,17Z)/20:1(11Z))
Link: http://www.hmdb.ca/metabolites/HMDB47634
